Organism: Homo sapiens
Source: Rat Genome Database Pathway Ontology annotations
Evidence codes: EXP inferred from experiment; ISO sequence orthology

Genes annotated directly (3):
- HADHB (hydroxyacyl-CoA dehydrogenase trifunctional multienzyme complex subunit beta): EXP from SMPDB; ISO PMID:1730633
- HADHA (hydroxyacyl-CoA dehydrogenase trifunctional multienzyme complex subunit alpha): EXP from SMPDB; ISO PMID:1730633
- SCD (stearoyl-CoA desaturase): ISO PMID:12896875

Genes annotated directly: EXP from SMPDB (12):
- ACAA2 (acetyl-CoA acyltransferase 2)
- ACADL (acyl-CoA dehydrogenase long chain)
- ACADM (acyl-CoA dehydrogenase medium chain)
- ACADS (acyl-CoA dehydrogenase short chain)
- ACADSB (acyl-CoA dehydrogenase short/branched chain)
- ACADVL (acyl-CoA dehydrogenase very long chain)
- ACAT1 (acetyl-CoA acetyltransferase 1)
- ACSL1 (acyl-CoA synthetase long chain family member 1)
- CPT1A (carnitine palmitoyltransferase 1A)
- CPT2 (carnitine palmitoyltransferase 2)
- ECHS1 (enoyl-CoA hydratase, short chain 1)
- GCDH (glutaryl-CoA dehydrogenase)

Further genes annotated to more specific terms (128):
ACSL4 PEX13 CYP3A5 ACSL3 PLA2G2E LTA4H PLA2G6 PTGES2 ABCD1 CYP2U1 CYP2C18 ACSS3 MCAT PTGES3 CYP4F12 HMGCL CYP4F11 MKNK1 PLA2G4A MECR OXCT2 PTGIS PEX14 PPT1 ACSM4
ALOX5 CROT CYP3A4 PLA2G2D VIM FADS2 HACL1 GPX6 ELOVL4 ETFB ALOX5AP BDH2 PRXL2B ALOX12 ALOX15 ALOX15B ACAT2 ELOVL5 LTC4S SLC27A2 PLA2G2C GPX3 ETFDH ALDH3A2 FASN
ACSS1 CBR1 ACSM2B CPT1B HMGCS1 ACACB GGT1 CYP3A7 PTGS1 ABCD2 CYP1A2 CYP4A11 CYP4F2 PEX11G PTGES HPGDS TBXAS1 OXCT1 PLA2G12B EPHX2 PLA2G3 ACSM3 CYP2C19 GPX2 ETFA
GGT7 CYP4A22 ACSL5 ACSS2 CYP2E1 AKR1B10 AKR1B1 GGT6 PTGS2 ALOX12B PLA2G1B HADH AKR1A1 PLA2G2A ACAD9 AACS ACSM2A GGT5 CYP2B6 GPX7 PLA2G12A OLAH CYP4F3 CYP4F8 CYP2C9
PLA2G5 ACLY ACACA PHYH ACSM1 CYP2C8 PLB1 SLC25A20 JMJD7-PLA2G4B AKR1C3 HMGCS2 FADS1 PTGDS GPX1 GPX5 PLA2G4E OXSM PLA2G2F CYP2J2 ANXA1 PLA2G4B CRAT BDH1 CBR3 HSD17B10
CYP3A43 ACSL6 PLA2G10

Pathway: fatty acid metabolic pathway
Those metabolic reactions involved in the synthesis, utilization and/or degradation of fatty acids - any long-chain monobasic organic acid.
Identifier: PW:0000058
Parent terms: is a lipid metabolic pathway
Child terms with annotated genes: fatty acid biosynthetic pathway (14); ketone bodies metabolic pathway (10); arachidonic acid metabolic pathway (69); linoleic acid metabolic pathway (35); fatty acid degradation pathway (43); alpha-linolenic acid metabolic pathway (5)
